VEGFR3 signaling in lymphatic endothelium
Homo sapiens, Harmonizome dataset PID Pathways

Link: http://public.ndexbio.org/#/network/9048d98c-6196-11e5-8ac5-06603eb7f303
Set type: pathway
Association: protein-pathway associations from curated pathways
Measurement: association by literature curation

Genes (24):
- GRB2 (growth factor receptor bound protein 2)
- VEGFC (vascular endothelial growth factor C)
- MAPK1 (mitogen-activated protein kinase 1)
- COL1A1 (collagen type I alpha 1 chain)
- ITGA2 (integrin subunit alpha 2)
- FLT4 (fms related receptor tyrosine kinase 4)
- SOS1 (SOS Ras/Rac guanine nucleotide exchange factor 1)
- MAP2K4 (mitogen-activated protein kinase kinase 4)
- PIK3R1 (phosphoinositide-3-kinase regulatory subunit 1)
- MAPK3 (mitogen-activated protein kinase 3)
- ITGA4 (integrin subunit alpha 4)
- CRK (CRK proto-oncogene, adaptor protein)
- ITGA1 (integrin subunit alpha 1)
- CREB1 (cAMP responsive element binding protein 1)
- RPS6KA1 (ribosomal protein S6 kinase A1)
- MAPK14 (mitogen-activated protein kinase 14)
- MAPK11 (mitogen-activated protein kinase 11)
- AKT1 (AKT serine/threonine kinase 1)
- COL1A2 (collagen type I alpha 2 chain)
- PIK3CA (phosphatidylinositol-4,5-bisphosphate 3-kinase catalytic subunit alpha)
- VEGFD (vascular endothelial growth factor D)
- ITGA5 (integrin subunit alpha 5)
- ITGB1 (integrin subunit beta 1)
- FN1 (fibronectin 1)
